Organism: Homo sapiens
Source: Rat Genome Database disease ontology annotations
Evidence codes: EXP inferred from experiment; IAGP association of genotype and phenotype

Genes annotated directly (2):
- NOP10 (NOP10 ribonucleoprotein): IAGP from ClinVar; IAGP from OMIM; IAGP from ClinVar PMID:25741868
- SLC39A13 (solute carrier family 39 member 13): EXP from CTD; IAGP from OMIM; IAGP from ClinVar PMID:18513683; 4 more

Disease: Ehlers-Danlos syndrome spondylodysplastic type 3
An Ehlers-Danlos syndrome that has material basis in homozygous mutation in the zinc transporter gene SLC39A13 on chromosome 11p11 and that is characterized by short stature, hyperelastic skin and hypermobile joints, protuberant eyes with bluish sclerae, finely wrinkled palms, and characteristic radiologic features.
Identifier: DOID:0080739
Synonyms: EHLERS-DANLOS SYNDROME, SPONDYLOCHEIRODYSPLASTIC TYPE; SCD-EDS; SCDEDS; SLC39A13-RELATED CONDITION; spondylocheirodysplasia, Ehlers-Danlos syndrome-like
Parent terms: is a Ehlers-Danlos syndrome; is a osteochondrodysplasia
